ZNF780B (Homo sapiens): relations recorded in curated interaction databases

ZNF780B interacts with ARHGAP24 (BioGRID) [PMID 36168627]; STING1 (IntAct) [PMID 29251827].